Organism: Homo sapiens
Source: Human Phenotype Ontology gene annotations

Genes with this phenotype in their diseases (75):
- ACD (ACD shelterin complex subunit and telomerase recruitment factor): Hoyeraal-Hreidarsson syndrome (ORPHA:3322, occasional); dyskeratosis congenita, autosomal dominant 6 (OMIM:616553, 2/3); Dyskeratosis congenita (ORPHA:1775, frequent)
- ADA2 (adenosine deaminase 2): deficiency of adenosine deaminase 2 (OMIM:615688, 1/9)
- ADH5 (alcohol dehydrogenase 5 (class III), chi polypeptide): AMED syndrome, digenic (OMIM:619151)
- AK2 (adenylate kinase 2): reticular dysgenesis (OMIM:267500, 1/1)
- BRCA2 (BRCA2 DNA repair associated): Fanconi anemia complementation group D1 (OMIM:605724)
- BRIP1 (BRCA1 interacting DNA helicase 1): Fanconi anemia complementation group J (OMIM:609054)
- CA2 (carbonic anhydrase 2): Osteopetrosis with renal tubular acidosis (ORPHA:2785, occasional)
- CASP10 (caspase 10): Autoimmune lymphoproliferative syndrome (ORPHA:3261, very rare)
- CLCN7 (Cl-/H+ antiporter 7): autosomal dominant osteopetrosis 2 (OMIM:166600, occasional)
- CLPB (ClpB family mitochondrial disaggregase): 3-methylglutaconic aciduria-neonatal cataract-neurologic involvement-congenital neutropenia syndrome (ORPHA:445038, frequent)
- COPZ1 (coat protein complex I subunit zeta 1): severe congenital neutropenia 12 (OMIM:621439, 1/1)
- CTC1 (CST telomere replication complex component 1): cerebroretinal microangiopathy with calcifications and cysts 1 (OMIM:612199, occasional); Dyskeratosis congenita (ORPHA:1775, frequent)
- DCLRE1B (DNA cross-link repair 1B): dyskeratosis congenita, autosomal recessive 8 (OMIM:620133, 3/3)
- DDX41 (DEAD-box helicase 41): DDX41-related hematologic malignancy predisposition syndrome (OMIM:616871)
- DKC1 (dyskerin pseudouridine synthase 1): dyskeratosis congenita, X-linked (OMIM:305000); Cataracts, Hearing Impairment, Nephrotic Syndrome, and Enterocolitis 1 (OMIM:301108, 3/15); Hoyeraal-Hreidarsson syndrome (ORPHA:3322, occasional); 1 more
- DNAJC21 (DnaJ heat shock protein family (Hsp40) member C21): bone marrow failure syndrome 3 (OMIM:617052, 7/8); Shwachman-Diamond syndrome (ORPHA:811, occasional)
- EFL1 (elongation factor like GTPase 1): Shwachman-Diamond syndrome (ORPHA:811, occasional)
- ERCC4 (ERCC excision repair 4, endonuclease catalytic subunit): Fanconi anemia complementation group Q (OMIM:615272, 2/2)
- ERCC6L2 (ERCC excision repair 6 like 2): pancytopenia-developmental delay syndrome (OMIM:615715, 3/3)
- EXOC3L2 (exocyst complex component 3 like 2): brain malformation renal syndrome (OMIM:620943, 1/1)
- FANCC (FA complementation group C): Fanconi anemia complementation group C (OMIM:227645, 2/2)
- FANCD2 (FA complementation group D2): Fanconi anemia complementation group D2 (OMIM:227646, 25/28)
- FANCF (FA complementation group F): Fanconi anemia complementation group F (OMIM:603467, 1/1)
- FANCI (FA complementation group I): Fanconi anemia complementation group I (OMIM:609053, 3/3)
- FANCL (FA complementation group L): Fanconi anemia complementation group L (OMIM:614083, occasional)
- FAS (Fas cell surface death receptor): Autoimmune lymphoproliferative syndrome (ORPHA:3261, very rare)
- FASLG (Fas ligand): Autoimmune lymphoproliferative syndrome (ORPHA:3261, very rare)
- FLI1 (Fli-1 proto-oncogene, ETS transcription factor): Jacobsen syndrome (ORPHA:2308, very frequent)
- FLT3LG (fms related receptor tyrosine kinase 3 ligand): immunodeficiency 125 (OMIM:620926, 1/1)
- GATA1 (GATA binding protein 1): X-linked dyserythropoietic anemia (OMIM:300835, 5/8)
- GATA2 (GATA binding protein 2): GATA2 deficiency spectrum (ORPHA:228423, very frequent)
- GNAS (GNAS complex locus): McCune-Albright syndrome (ORPHA:562, very rare)
- IFNG (interferon gamma): aplastic anemia (OMIM:609135); Idiopathic aplastic anemia (ORPHA:88, very frequent)
- IVD (isovaleryl-CoA dehydrogenase): isovaleric acidemia (OMIM:243500)
- LBR (lamin B receptor): Greenberg dysplasia (OMIM:215140)
- MAD2L2 (mitotic arrest deficient 2 like 2): Fanconi anemia complementation group V (OMIM:617243, 1/1)
- MDM4 (MDM4 regulator of p53): bone marrow failure syndrome 6 (OMIM:618849, 3/3)
- MYSM1 (Myb like, SWIRM and MPN domains 1): Congenital progressive bone marrow failure-B-cell immunodeficiency-skeletal dysplasia syndrome (ORPHA:508542, very frequent); bone marrow failure syndrome 4 (OMIM:618116)
- NBN (nibrin): aplastic anemia (OMIM:609135)
- NHEJ1 (non-homologous end joining factor 1): Cernunnos-XLF deficiency (OMIM:611291, 1/1)
- NHP2 (NHP2 ribonucleoprotein): dyskeratosis congenita, autosomal recessive 1 (OMIM:224230, 1/3); dyskeratosis congenita, autosomal recessive 2 (OMIM:613987, 1/1); Dyskeratosis congenita (ORPHA:1775, frequent)
- NOP10 (NOP10 ribonucleoprotein): dyskeratosis congenita, autosomal recessive 1 (OMIM:224230, 1/3); Dyskeratosis congenita (ORPHA:1775, frequent)
- NPM1 (nucleophosmin 1): Dyskeratosis congenita (ORPHA:1775, frequent)
- PARN (poly(A)-specific ribonuclease): Hoyeraal-Hreidarsson syndrome (ORPHA:3322, occasional); dyskeratosis congenita, autosomal recessive 6 (OMIM:616353, 4/4); Dyskeratosis congenita (ORPHA:1775, frequent)
- PDCD1 (programmed cell death 1): autoimmune disease with susceptibility to mycobacterium tuberculosis (OMIM:621004, 1/1)
- PGM3 (phosphoglucomutase 3): PGM3-CDG (ORPHA:443811, occasional)
- PRF1 (perforin 1): aplastic anemia (OMIM:609135); Idiopathic aplastic anemia (ORPHA:88, very frequent)
- RPA1 (replication protein A1): pulmonary fibrosis and/or bone marrow failure, telomere-related, 6 (OMIM:619767, 1/4)
- RPL17 (ribosomal protein L17): Diamond-Blackfan anemia 22 (OMIM:621262, 1/1)
- RPL26 (ribosomal protein L26): Diamond-Blackfan anemia 11 (OMIM:614900, 1/1)
- RPS14 (ribosomal protein S14): Myelodysplastic syndrome associated with isolated del(5q) chromosome abnormality (ORPHA:86841, occasional)
- RTEL1 (regulator of telomere elongation helicase 1): dyskeratosis congenita, autosomal recessive 5 (OMIM:615190); Hoyeraal-Hreidarsson syndrome (ORPHA:3322, occasional); Dyskeratosis congenita (ORPHA:1775, frequent)
- SAMD9 (sterile alpha motif domain containing 9): monosomy 7 myelodysplasia and leukemia syndrome 2 (OMIM:619041)
- SBDS (SBDS ribosome maturation factor): aplastic anemia (OMIM:609135); Shwachman-Diamond syndrome (ORPHA:811, occasional); Idiopathic aplastic anemia (ORPHA:88, very frequent)
- SF3B1 (splicing factor 3b subunit 1): Acquired idiopathic sideroblastic anemia (ORPHA:75564, very rare)
- SLC30A7 (solute carrier family 30 member 7): ZIEGLER-HUANG SYNDROME (OMIM:620501, 2/2)
- SMARCAL1 (SNF2 related chromatin remodeling annealing helicase 1): Schimke immuno-osseous dysplasia (ORPHA:1830, very rare)
- SRP72 (signal recognition particle 72): autosomal dominant aplasia and myelodysplasia (OMIM:614675, 4/6)
- STN1 (STN1 subunit of CST complex): cerebroretinal microangiopathy with calcifications and cysts 2 (OMIM:617341, 2/2)
- TBXAS1 (thromboxane A synthase 1): ghosal hematodiaphyseal dysplasia (OMIM:231095, 2/2)
- TERC (telomerase RNA component): Pulmonary Fibrosis and/or Bone Marrow Failure Syndrome, Telomere-Related, 2 (OMIM:614743); dyskeratosis congenita, autosomal dominant 1 (OMIM:127550); Idiopathic aplastic anemia (ORPHA:88, very frequent); 2 more
- TERT (telomerase reverse transcriptase): pulmonary fibrosis and/or bone marrow failure, Telomere-related, 1 (OMIM:614742); dyskeratosis congenita, autosomal dominant 1 (OMIM:127550); dyskeratosis congenita, autosomal dominant 2 (OMIM:613989); 4 more
- TET2 (tet methylcytosine dioxygenase 2): Acquired idiopathic sideroblastic anemia (ORPHA:75564, very rare); Myelodysplastic neoplasm with low blasts (ORPHA:98826, occasional)
- TGFB1 (transforming growth factor beta 1): Camurati-Engelmann disease (OMIM:131300)
- THPO (thrombopoietin): congenital amegakaryocytic thrombocytopenia 2 (OMIM:620481, 6/6)
- TINF2 (TERF1 interacting nuclear factor 2): Revesz syndrome (OMIM:268130, 1/1); dyskeratosis congenita, autosomal dominant 1 (OMIM:127550); dyskeratosis congenita, autosomal dominant 3 (OMIM:613990); 3 more
- TLR8 (toll like receptor 8): immunodeficiency 98 with autoinflammation, X-linked (OMIM:301078, 3/6)
- TYMS (thymidylate synthetase): Dyskeratosis congenita (ORPHA:1775, frequent)
- UBE2T (ubiquitin conjugating enzyme E2 T): Fanconi anemia complementation group T (OMIM:616435)
- USB1 (U6 snRNA biogenesis phosphodiesterase 1): Dyskeratosis congenita (ORPHA:1775, frequent)
- VPS33A (VPS33A core subunit of CORVET and HOPS complexes): mucopolysaccharidosis-plus syndrome (OMIM:617303, 2/3); Mucopolysaccharidosis-like syndrome with congenital heart defects and hematopoietic disorders (ORPHA:505248, occasional)
- WAS (WASP actin nucleation promoting factor): Wiskott-Aldrich syndrome (OMIM:301000, 1/1)
- WDR19 (WD repeat domain 19): cranioectodermal dysplasia 4 (OMIM:614378, 1/2)
- WRAP53 (WD repeat containing antisense to TP53): dyskeratosis congenita, autosomal recessive 3 (OMIM:613988, 2/2); Dyskeratosis congenita (ORPHA:1775, frequent)
- ZCCHC8 (zinc finger CCHC-type containing 8): pulmonary fibrosis and/or bone marrow failure, telomere-related, 5 (OMIM:618674)

Genes in whose patients this phenotype was looked for and not seen (3):
- RAD51 (RAD51 recombinase): Fanconi anemia complementation group R (OMIM:617244, 0/1)
- IKZF2 (IKAROS family zinc finger 2): ICHAD syndrome (OMIM:621234, 0/1)
- GALE (UDP-galactose-4-epimerase): thrombocytopenia 13, syndromic (OMIM:620776, 0/1)

Phenotype: Bone marrow hypocellularity
A reduced number of hematopoietic cells present in the bone marrow relative to marrow fat.
Identifier: HP:0005528
Synonyms: Bone marrow failure; Bone marrow hypoplasia; Hypoplastic bone marrow; Myeloid hypoplasia
Parent terms: is a Abnormality of multiple cell lineages in the bone marrow
